# histone exchange (GO:0043486)

Organism: Saccharomyces cerevisiae
Source: YeastEnrichr library GO Biological Process 2018
Set type: genes annotated to a Gene Ontology biological process

Genes (14):
INO80, RVB2, TUP1, SAS2, SWC3, SWC4, VPS71, SWC5, SWR1, VPS72, ARP6, RVB1, YAF9, ASF1
